prostate carcinoma in situ
Homo sapiens, Alliance of Genome Resources disease annotations

An in situ carcinoma that is located in the prostate.

Identifier: DOID:8634
Synonyms: carcinoma in situ of prostate; Intraepithelial Prostatic Neoplasias; Prostatic Intraepithelial Neoplasia; Prostatic Intraepithelial Neoplasm; Prostatic Intraepithelial Neoplasms
Parent terms: is a prostate carcinoma; is a in situ carcinoma
Evidence codes: IEA electronic annotation; IEP expression pattern; IMP mutant phenotype

Associated genes (36):
- APEX1 (apurinic/apyrimidinic endodeoxyribonuclease 1): marker, IEP PMID:11309329
- ESR2 (estrogen receptor 2): implicated via orthology, IEA based on Esr2 (Rno)
- MAP2K7 (mitogen-activated protein kinase kinase 7): marker, IEP PMID:17577251
- CREB3L4 (cAMP responsive element binding protein 3 like 4): marker, IEP PMID:17270658
- MAP2K6 (mitogen-activated protein kinase kinase 6): marker, IEP PMID:17577251
- MAP2K4 (mitogen-activated protein kinase kinase 4): marker, IEP PMID:17577251
- BTG2 (BTG anti-proliferation factor 2): marker, IEP PMID:11470758
- ATM (ATM serine/threonine kinase): marker, IEP PMID:16997395
- FZD4 (frizzled class receptor 4): marker, IEP PMID:18068632
- LEF1 (lymphoid enhancer binding factor 1): marker, IEP PMID:27067790
- FLT1 (fms related receptor tyrosine kinase 1): marker, IEP PMID:10893635
- CYP19A1 (cytochrome P450 family 19 subfamily A member 1): implicated, IMP PMID:19700748
- SLC30A4 (solute carrier family 30 member 4): marker, IEP PMID:12955079
- HDAC1 (histone deacetylase 1): marker, IEP PMID:15042618
- FGF8 (fibroblast growth factor 8): implicated, IMP PMID:12208767
- RELA (RELA proto-oncogene, NF-kB subunit): marker, IEP PMID:16278667
- CSF1R (colony stimulating factor 1 receptor): marker, IEP PMID:12381783
- SMAD4 (SMAD family member 4): marker, IEP PMID:15017584
- TIMP4 (TIMP metallopeptidase inhibitor 4): marker, IEP PMID:16940965
- ST14 (ST14 transmembrane serine protease matriptase): marker, IEP PMID:18813126
- CDKN1B (cyclin dependent kinase inhibitor 1B): marker, IEP PMID:18691549
- RXRA (retinoid X receptor alpha): marker via orthology, IEA based on Rxra (Rno)
- LRP1 (LDL receptor related protein 1): marker via orthology, IEA based on Lrp1 (Rno)
- TP63 (tumor protein p63): marker, IEP PMID:17189982
- AMACR (alpha-methylacyl-CoA racemase): marker, IEP PMID:18343427
- ESR1 (estrogen receptor 1): implicated via orthology, IEA based on Esr1 (Rno)
- PHB1 (prohibitin 1): marker, IEP PMID:18384941
- IGF1 (insulin like growth factor 1): marker via orthology, IEA based on Igf1 (Rno)
- AREG (amphiregulin): marker, IEP PMID:14716741
- FGF6 (fibroblast growth factor 6): marker, IEP PMID:2289066
- AURKA (aurora kinase A): marker, IEP PMID:15754349; IEP PMID:16707419
- AURKB (aurora kinase B): marker, IEP PMID:16707419
- CARM1 (coactivator associated arginine methyltransferase 1): marker, IEP PMID:15221992
- PRSS8 (serine protease 8): marker, IEP PMID:12518323
- PTGS2 (prostaglandin-endoperoxide synthase 2): marker, IEP PMID:18468781
- GSTP1 (glutathione S-transferase pi 1): marker via orthology, IEA based on Gstp1 (Rno)
